Organism: Homo sapiens
Source: Harmonizome dataset NURSA Protein Complexes
Set type: protein complex
Association: protein-protein complex associations by identification of protein in complex recovered using IP-MS
Measurement: protein complex by immuno-precipitation followed by mass spectrometry

Genes (380):
ACTB, ACTC1, ACTG2, ACTL6A, ADCK1, AFF1, AFF4, AHSA1, ALDOA, ANLN, ANXA1, AP3S1, API5, ARCN1, ARF1, ARHGEF1, ARHGEF2, ASF1A, BAZ1A, BHLHE40, BLM, BYSL, C4B, CABIN1, CCAR1,
CCNB1, CCNT1, CCNT2, CCT2, CCT3, CCT4, CCT6A, CCT7, CCT8, CDC25C, CDC7, CDK9, CEP290, CHD3, CHD4, CHD8, CHTF18, CKAP5, CLASP1, CLASP2, CLCA1, CNOT1, CNOT11, CNOT12, CNOT2,
CNOT7, CNOT9, COPZ1, CPSF6, CRMP1, CTTN, CUL2, DACT1, DCD, DDIT4, DDX17, DDX19A, DDX39A, DDX3Y, DDX46, DDX5, DDX6, DEK, DIAPH3, DIDO1, DLAT, DLST, DNAH5, DNAJA1, DNM2,
DOT1L, DSP, EAF1, EEF1A1, EEF1A2, EFCAB5, EHBP1L1, EIF3E, EIF3F, EIF4A1, EIF4A2, EIF4A3, EIF4G1, ELAVL1, ELF2, ELL, ELL2, ELOB, ELOC, ENO1, EPB41L2, ERICH3, ESPL1, ETS2, EWSR1,
EXOSC9, FANCI, FEN1, FGR, FIP1L1, FIS1, FUBP1, GAPDH, GATAD2A, GATAD2B, GCN1, GHRL, GIGYF2, GPI, GTF2I, GTF2IRD2B, GTF3C1, GTF3C3, GTSE1, H4C1, HAT1, HCFC1, HDAC1, HDAC2, HDLBP,
HEXIM1, HIRA, HLTF, HMG20B, HNRNPA1, HNRNPD, HNRNPF, HNRNPH1, HNRNPH2, HNRNPK, HNRNPLL, HNRNPM, HNRNPU, HNRNPUL2, HSP90AA1, HSP90AB1, HSP90B1, HSPA1B, HSPA1L, HSPA2, HSPA4, HSPA5, HSPA6, HSPA8, HSPB1,
HSPD1, INO80, INO80E, INTS1, INTS12, IPO9, IQGAP1, ITPKB, KCNQ3, KDM1A, KHDRBS1, KHSRP, KIF22, KIF23, KIF2C, KIFC1, KPNA2, LARP7, LAS1L, LILRB2, LIN54, LMNA, MAD1L1, MAGED2, MAP2K7,
MATR3, MCRS1, MED12, MED21, MEN1, MKI67, MLH1, MLLT1, MLLT3, MOB1A, MRE11, MRGBP, MSH2, MSH6, MTA2, MTPN, MTREX, MYH2, NACA, NACC1, NAT10, NCAPD3, NCOR2, NDRG1, NELFB,
NELFCD, NFATC2IP, NFKB2, NFRKB, NIBAN2, NIPBL, NOLC1, NONO, NPM1, NSUN5, NUDC, NUDT21, NUMA1, NUP153, NUP93, OGDH, ORC3, PAPSS2, PARP1, PAXIP1, PBRM1, PCBP1, PCBP2, PCBP3, PCMT1,
PCMTD1, PHF8, PHGDH, PIAS4, PLIN3, PMS1, PMS2, PNO1, POLDIP3, POLR1C, POLR1E, POLR2H, POLR3D, PPIA, PPIB, PPP1CB, PPP1CC, PRC1, PRDX1, PRDX2, PRDX6, PRPF19, PSMD5, PSME3, PTBP1,
PTPRK, PUF60, RAB33B, RACGAP1, RAD21, RAD50, RAD51AP1, RAN, RANGAP1, RAVER1, RBBP4, RBBP5, RBBP7, RBM17, RBM25, RBM39, RCN1, RCOR1, RFC1, RFC2, RFC3, RFC4, RFC5, RFX5, RIF1,
RPA2, RPL11, RPL27, RPL8, RPLP1, RPRD2, RPS18, RPS27A, RPS4Y1, RPS6KB2, RPS8, RRM2, RUVBL1, RUVBL2, RXRA, RXRB, SCAF8, SCAPER, SEPTIN10, SEPTIN7, SET, SETD1A, SF3B3, SFPQ, SHC1,
SKP1, SLK, SMARCA4, SMARCAD1, SMARCC2, SMARCE1, SMC1A, SMC2, SMC3, SNRNP200, SNRPA1, SNRPD3, SNRPF, SNRPN, SP1, SPACA7, SPR, STIP1, SYCP2L, SYNPO, TADA1, TAF10, TANC1, TARDBP, TCOF1,
TDRD6, TFAP4, TICRR, TJP1, TJP2, TKT, TMEM263, TMPO, TOP2A, TOP2B, TOPBP1, TPI1, TPR, TRAFD1, TRIM28, TRIM39, TRIP13, TTK, TUBA1B, TUBA1C, TUBA3E, TUBA4A, TUBAL3, TUBB, TUBB2A,
TUBB4B, TUBB6, TXLNA, U2AF1, UBA5, UBE2K, UBN2, UCHL5, UGT1A3, VIM, VPS72, WAPL, WDR48, WDR5, WIZ, WRNIP1, WTAP, XPO1, XRCC6, YEATS2, YWHAB, YWHAE, YWHAG, YWHAQ, YWHAZ,
YY1, ZBTB21, ZC3H14, ZNF516, ZNF800

Gene set: BL2310 (MLLT3)
